# positive regulation of translation initiation in response to endoplasmic reticulum stress

Organism: Homo sapiens
Source: Gene Ontology annotations
Aspect: biological process
Evidence codes: IEA electronic annotation; ISS sequence or structural similarity

Any process that activates, or increases the frequency, rate or extent of translation initiation as a result of endoplasmic reticulum stress.

Genes annotated directly (1):
- DNAJC3 (DnaJ heat shock protein family (Hsp40) member C3): involved in, ISS; IEA

Identifier: GO:0036494
Synonyms: positive regulation of translation initiation in response to ER stress
Parent terms: is a positive regulation of translational initiation in response to stress; is a regulation of translation initiation in response to endoplasmic reticulum stress; is a positive regulation of translation in response to endoplasmic reticulum stress
